Pilarowski-Bjornsson syndrome
Rattus norvegicus, Alliance of Genome Resources disease annotations

An autosomal dominant intellectual developmental disorder characterized by delayed development, impaired intellectual development, speech apraxia, and mild dysmorphic features that has material basis in heterozygous mutation in the CHD1 gene on chromosome 5q.

Identifier: DOID:0070757
Synonyms: CHD1-RELATED CONDITION; developmental delay and speech apraxia with or without seizures; PILBOS
Parent terms: is a autosomal dominant intellectual developmental disorder; is a syndrome
Evidence codes: IEA electronic annotation

Associated genes (1):
- Chd1 (chromodomain helicase DNA binding protein 1): implicated via orthology, IEA based on CHD1 (Hsa)
